# breast disease

Organism: Danio rerio
Source: Alliance of Genome Resources disease annotations
Further genes annotated only to more specific terms: 558
Evidence codes: IEA electronic annotation

A disease of anatomical entity that is located in the breast.

Associated genes (120):
- esr1 (estrogen receptor 1): implicated via orthology, IEA based on ESR1 (Hsa)
- ptgs2a (prostaglandin-endoperoxide synthase 2a): marker via orthology, IEA based on PTGS2 (Hsa)
- fosl1a (FOS like 1, AP-1 transcription factor subunit a): marker via orthology, IEA based on FOSL1 (Hsa)
- cd44b (CD44 molecule (IN blood group) b): marker via orthology, IEA based on CD44 (Hsa)
- kita (KIT proto-oncogene, receptor tyrosine kinase a): marker via orthology, IEA based on KIT (Hsa)
- map2k4b (mitogen-activated protein kinase kinase 4b): implicated via orthology, IEA based on MAP2K4 (Hsa)
- shmt1 (serine hydroxymethyltransferase 1 (soluble)): implicated via orthology, IEA based on SHMT1 (Hsa)
- ccnd2b (cyclin D2, b): implicated via orthology, IEA based on CCND2 (Hsa)
- bcl2a (BCL2 apoptosis regulator a): implicated via orthology, IEA based on BCL2 (Hsa) | marker via orthology, IEA based on BCL2 (Hsa)
- mmp9 (matrix metallopeptidase 9): implicated via orthology, IEA based on MMP9 (Hsa) | marker via orthology, IEA based on MMP9 (Hsa)
- ctnnb2 (catenin, beta 2): marker via orthology, IEA based on CTNNB1 (Hsa)
- faslg (Fas ligand (TNF superfamily, member 6)): implicated via orthology, IEA based on FASLG (Hsa) | marker via orthology, IEA based on FASLG (Hsa)
- anxa1d (annexin A1d): marker via orthology, IEA based on ANXA1 (Hsa)
- tert (telomerase reverse transcriptase): marker via orthology, IEA based on TERT (Hsa) | implicated via orthology, IEA based on TERT (Hsa)
- casp6b.2 (caspase 6b.2, apoptosis-related cysteine peptidase): marker via orthology, IEA based on CASP6 (Hsa)
- cd44a (CD44 molecule (IN blood group) a): marker via orthology, IEA based on CD44 (Hsa)
- ccnd2a (cyclin D2, a): implicated via orthology, IEA based on CCND2 (Hsa)
- sod2 (superoxide dismutase 2, mitochondrial): implicated via orthology, IEA based on SOD2 (Hsa)
- birc5b (baculoviral IAP repeat containing 5b): marker via orthology, IEA based on BIRC5 (Hsa)
- casp6a (caspase 6, apoptosis-related cysteine peptidase a): marker via orthology, IEA based on CASP6 (Hsa)
- st14a (ST14 transmembrane serine protease matriptase a): marker via orthology, IEA based on ST14 (Hsa)
- stat5b (signal transducer and activator of transcription 5b): marker via orthology, IEA based on STAT5A (Hsa)
- ccnd3 (cyclin D3): implicated via orthology, IEA based on CCND3 (Hsa)
- abcb4 (ATP binding cassette subfamily B member 4): implicated via orthology, IEA based on ABCB1 (Hsa)
- kdm4c (lysine demethylase 4C): implicated via orthology, IEA based on KDM4C (Hsa) | marker via orthology, IEA based on KDM4C (Hsa)
- prkcaa (protein kinase C, alpha, a): marker via orthology, IEA based on PRKCA (Hsa)
- rnasel2 (ribonuclease like 2): marker via orthology, IEA based on ANG (Hsa) | implicated via orthology, IEA based on ANG (Hsa)
- bcl2l1 (BCL2 like 1): implicated via orthology, IEA based on BCL2L1 (Hsa)
- gstm.1 (glutathione S-transferase mu, tandem duplicate 1): implicated via orthology, IEA based on GSTM1 (Hsa)
- src (SRC proto-oncogene, non-receptor tyrosine kinase): implicated via orthology, IEA based on SRC (Hsa)
- cdkn2 (cyclin dependent kinase inhibitor 2): implicated via orthology, IEA based on CDKN2A (Hsa) | marker via orthology, IEA based on CDKN2A (Hsa)
- kat6a (lysine acetyltransferase 6A): marker via orthology, IEA based on KAT6A (Hsa)
- il13 (interleukin 13): implicated via orthology, IEA based on IL13 (Hsa)
- jupa (junction plakoglobin a): marker via orthology, IEA based on JUP (Hsa)
- esr2b (estrogen receptor 2b): marker via orthology, IEA based on ESR2 (Hsa)
- ccnd1 (cyclin D1): marker via orthology, IEA based on CCND1 (Hsa) | implicated via orthology, IEA based on CCND1 (Hsa)
- ptk2ab (protein tyrosine kinase 2ab): marker via orthology, IEA based on PTK2 (Hsa)
- mcph1 (microcephalin 1): marker via orthology, IEA based on MCPH1 (Hsa)
- tp53 (tumor protein p53): implicated via orthology, IEA based on TP53 (Hsa)
- ptk2aa (protein tyrosine kinase 2aa): marker via orthology, IEA based on PTK2 (Hsa)
- rela (RELA proto-oncogene, NF-kB subunit a): implicated via orthology, IEA based on RELA (Hsa)
- chd4a (chromodomain helicase DNA binding protein 4a): marker via orthology, IEA based on CHD4 (Hsa)
- stat5a (signal transducer and activator of transcription 5a): marker via orthology, IEA based on STAT5A (Hsa)
- areg (amphiregulin): marker via orthology, IEA based on Areg (Rno)
- sult1st4 (sulfotransferase family 1, cytosolic sulfotransferase 4): implicated via orthology, IEA based on SULT1A1 (Hsa)
- rad50 (RAD50 homolog, double strand break repair protein): implicated via orthology, IEA based on RAD50 (Hsa)
- erbb3b (erb-b2 receptor tyrosine kinase 3b): implicated via orthology, IEA based on ERBB3 (Hsa) | marker via orthology, IEA based on ERBB3 (Hsa)
- myca (MYC proto-oncogene, bHLH transcription factor a): implicated via orthology, IEA based on Myc (Rno)
- foxc1a (forkhead box C1a): implicated via orthology, IEA based on FOXC1 (Hsa)
- kitb (KIT proto-oncogene, receptor tyrosine kinase b): marker via orthology, IEA based on KIT (Hsa)
- socs2 (suppressor of cytokine signaling 2): marker via orthology, IEA based on SOCS2 (Hsa)
- mmp13a.1 (matrix metallopeptidase 13a, tandem duplicate 1): marker via orthology, IEA based on MMP13 (Hsa)
- esr2a (estrogen receptor 2a): marker via orthology, IEA based on ESR2 (Hsa)
- jupb (junction plakoglobin b): marker via orthology, IEA based on JUP (Hsa)
- anxa1a (annexin A1a): marker via orthology, IEA based on ANXA1 (Hsa)
- vegfaa (vascular endothelial growth factor Aa): implicated via orthology, IEA based on VEGFA (Hsa)
- birc5a (baculoviral IAP repeat containing 5a): marker via orthology, IEA based on BIRC5 (Hsa)
- rb1 (retinoblastoma 1): marker via orthology, IEA based on RB1 (Hsa) | implicated via orthology, IEA based on RB1 (Hsa)
- cdkn1a (cyclin dependent kinase inhibitor 1A): implicated via orthology, IEA based on CDKN1A (Hsa) | marker via orthology, IEA based on CDKN1A (Hsa)
- akt1 (AKT serine/threonine kinase 1): implicated via orthology, IEA based on AKT1 (Hsa) | marker via orthology, IEA based on AKT1 (Hsa)
- socs1b (suppressor of cytokine signaling 1b): implicated via orthology, IEA based on SOCS1 (Hsa)
- cdh1 (cadherin 1, type 1, E-cadherin (epithelial)): implicated via orthology, IEA based on CDH1 (Hsa)
- erbb4b (erb-b2 receptor tyrosine kinase 4b): implicated via orthology, IEA based on ERBB4 (Hsa) | marker via orthology, IEA based on ERBB4 (Hsa)
- pak2a (p21 protein (Cdc42/Rac)-activated kinase 2a): implicated via orthology, IEA based on PAK2 (Hsa)
- map2k4a (mitogen-activated protein kinase kinase 4a): implicated via orthology, IEA based on MAP2K4 (Hsa)
- tnfrsfa (tumor necrosis factor receptor superfamily, member a): marker via orthology, IEA based on TNFRSF10A (Hsa)
- si:dkey-30c15.12 (si:dkey-30c15.12): implicated via orthology, IEA based on CDH1 (Hsa)
- hoxb13a (homeobox B13a): marker via orthology, IEA based on HOXB13 (Hsa) | implicated via orthology, IEA based on HOXB13 (Hsa)
- anxa1b (annexin A1b): marker via orthology, IEA based on ANXA1 (Hsa)
- fhit (fragile histidine triad diadenosine triphosphatase): marker via orthology, IEA based on FHIT (Hsa) | implicated via orthology, IEA based on FHIT (Hsa)
- sod1 (superoxide dismutase 1, soluble): marker via orthology, IEA based on Sod1 (Rno)
- hif1aa (hypoxia inducible factor 1 subunit alpha a): marker via orthology, IEA based on HIF1A (Hsa)
- rnasel3 (ribonuclease like 3): marker via orthology, IEA based on ANG (Hsa) | implicated via orthology, IEA based on ANG (Hsa)
- anxa1c (annexin A1c): marker via orthology, IEA based on ANXA1 (Hsa)
- timp4.2 (TIMP metallopeptidase inhibitor 4, tandem duplicate 2): implicated via orthology, IEA based on TIMP4 (Hsa)
- ercc2 (ERCC excision repair 2, TFIIH core complex helicase subunit): implicated via orthology, IEA based on ERCC2 (Hsa)
- igf2b (insulin like growth factor 2b): marker via orthology, IEA based on Igf2 (Rno)
- ctnna1 (catenin alpha 1): marker via orthology, IEA based on CTNNA1 (Hsa)
- vegfab (vascular endothelial growth factor Ab): implicated via orthology, IEA based on VEGFA (Hsa)
- timp4.1 (TIMP metallopeptidase inhibitor 4, tandem duplicate 1): implicated via orthology, IEA based on TIMP4 (Hsa)
- crkl (CRK like proto-oncogene, adaptor protein): marker via orthology, IEA based on CRKL (Hsa)
- pcna (proliferating cell nuclear antigen): marker via orthology, IEA based on PCNA (Hsa)
- igf2a (insulin like growth factor 2a): marker via orthology, IEA based on Igf2 (Rno)
- prkcab (protein kinase C, alpha, b): marker via orthology, IEA based on PRKCA (Hsa)
- fosl1b (FOS like 1, AP-1 transcription factor subunit b): marker via orthology, IEA based on FOSL1 (Hsa)
- st14b (ST14 transmembrane serine protease matriptase b): marker via orthology, IEA based on ST14 (Hsa)
- ar (androgen receptor): marker via orthology, IEA based on AR (Hsa)
- casp6b.1 (caspase 6b.1, apoptosis-related cysteine peptidase): marker via orthology, IEA based on CASP6 (Hsa)
- gstm.2 (glutathione S-transferase mu tandem duplicate 2): implicated via orthology, IEA based on GSTM1 (Hsa)
- kdm5bb (lysine demethylase 5Bb): marker via orthology, IEA based on KDM5B (Hsa)
- mycb (MYC proto-oncogene, bHLH transcription factor b): implicated via orthology, IEA based on Myc (Rno)
- erbb4a (erb-b2 receptor tyrosine kinase 4a): implicated via orthology, IEA based on ERBB4 (Hsa) | marker via orthology, IEA based on ERBB4 (Hsa)
- pak2b (p21 protein (Cdc42/Rac)-activated kinase 2b): implicated via orthology, IEA based on PAK2 (Hsa)
- timp2b (TIMP metallopeptidase inhibitor 2b): marker via orthology, IEA based on TIMP2 (Hsa)
- flt1 (fms related receptor tyrosine kinase 1): marker via orthology, IEA based on FLT1 (Hsa)
- foxc1b (forkhead box C1b): implicated via orthology, IEA based on FOXC1 (Hsa)
- ptgs2b (prostaglandin-endoperoxide synthase 2b): marker via orthology, IEA based on PTGS2 (Hsa)
- hif1ab (hypoxia inducible factor 1 subunit alpha b): marker via orthology, IEA based on HIF1A (Hsa)
- il6 (interleukin 6 (interferon, beta 2)): implicated via orthology, IEA based on IL6 (Hsa)
- kdm5ba (lysine demethylase 5Ba): marker via orthology, IEA based on KDM5B (Hsa)
- brca2 (BRCA2 DNA repair associated): implicated via orthology, IEA based on BRCA2 (Hsa)
- bcl2b (BCL2 apoptosis regulator b): marker via orthology, IEA based on BCL2 (Hsa) | implicated via orthology, IEA based on BCL2 (Hsa)
- ctnnb1 (catenin beta 1): marker via orthology, IEA based on CTNNB1 (Hsa)
- mad1l1 (mitotic arrest deficient 1 like 1): implicated via orthology, IEA based on MAD1L1 (Hsa)
- mmp13b (matrix metallopeptidase 13b): marker via orthology, IEA based on MMP13 (Hsa)
- top2a (DNA topoisomerase II alpha): implicated via orthology, IEA based on TOP2A (Hsa)
- clu (clusterin): implicated via orthology, IEA based on CLU (Hsa) | marker via orthology, IEA based on CLU (Hsa)
- si:ch73-383l1.1 (si:ch73-383l1.1): marker via orthology, IEA based on ERBB4 (Hsa) | implicated via orthology, IEA based on ERBB4 (Hsa)
- timp2a (TIMP metallopeptidase inhibitor 2a): marker via orthology, IEA based on TIMP2 (Hsa)
- mmp2 (matrix metallopeptidase 2): marker via orthology, IEA based on MMP2 (Hsa)
- socs1a (suppressor of cytokine signaling 1a): implicated via orthology, IEA based on SOCS1 (Hsa)
- erbb3a (erb-b2 receptor tyrosine kinase 3a): marker via orthology, IEA based on ERBB3 (Hsa) | implicated via orthology, IEA based on ERBB3 (Hsa)
- erbb2 (erb-b2 receptor tyrosine kinase 2): implicated via orthology, IEA based on ERBB2 (Hsa) | marker via orthology, IEA based on ERBB2 (Hsa)
- chd4b (chromodomain helicase DNA binding protein 4b): marker via orthology, IEA based on CHD4 (Hsa)
- kiss1 (KiSS-1 metastasis suppressor): marker via orthology, IEA based on KISS1 (Hsa)
- kras (KRas proto-oncogene, GTPase): implicated via orthology, IEA based on KRAS (Hsa)
- tymp (thymidine phosphorylase): marker via orthology, IEA based on TYMP (Hsa)
- timp4.3 (TIMP metallopeptidase inhibitor 4, tandem duplicate 3): implicated via orthology, IEA based on TIMP4 (Hsa)
- xrcc1 (X-ray repair complementing 1): implicated via orthology, IEA based on XRCC1 (Hsa)
- ptges (prostaglandin E synthase): marker via orthology, IEA based on PTGES (Hsa)

Identifier: DOID:3463
Synonyms: breast diseases; endocrine breast disease; endocrine breast diseases
Parent terms: is a skin disease
Child terms with annotated genes: ulnar-mammary syndrome (2); mastitis (4); gynecomastia (10); Amastia (1); Breast Neoplasms (662)
